enoyl-[acyl-carrier-protein] reductase (NADPH) activity
Macaca mulatta, Gene Ontology annotations

Catalysis of the reaction: a 2,3-saturated acyl-[ACP] + NADP+ = a (2E)-enoyl-[ACP] + H+ + NADPH.

Identifier: GO:0141148
Parent terms: is a enoyl-[acyl-carrier-protein] reductase [NAD(P)H] activity
Aspect: molecular function
Evidence codes: IEA electronic annotation

Genes annotated directly (2):
- MECR (mitochondrial trans-2-enoyl-CoA reductase): enables, IEA
- FASN (fatty acid synthase): enables, IEA
